negative regulation of BMP signaling pathway (GO:0030514)
Danio rerio, FishEnrichr library GO Biological Process GeneRIF Predicted zscore

Set type: genes predicted for the term from their co-expression with genes already linked to it

Genes (69):
abcc6a abrab asic1a avpr1ab bmp4 cc2d2a ccdc80 crb3a csrp1a cxcl18b cyp26b1 ddit3 dll4 draxina egfra egr1 eng fgfrl1b fosab fosl2 gadd45ba galr2b gna12a id3 il6st
inhbaa jdp2b jun klf2a klf4 ldb2a lef1 lrp5 mef2cb mtf1 mthfd1a mul2 musk myod1 myog nr5a1a pdgfrb pdlim5a pomk qkia rab6a rnpc3 robo4 scube1 sdc4
sema3d serpine1 sim1a smad3a smad7 smad9 socs3a spry4 srgap2 tcf21 tfap2c tie1 tll1 tnr twsg1a vegfaa vps39 zbtb33 zdhhc16a
